Organism: Homo sapiens
Source: Enrichr library ARCHS4 Kinases Coexp
Set type: genes whose expression correlates most with the named gene across public RNA-seq samples
Resource: http://amp.pharm.mssm.edu/archs4

Genes (299):
AC000367.1, AC006509.7, AC008132.13, AC073055.2, ACSBG2, ACTL7A, ACTL7B, ACTRT2, ANKRD30BP3, APOBEC3D, APOOL, ARHGEF26, ARID3A, ASB15, ATAD3C, AVL9, AXDND1, BAP1, BCDIN3D, BMPR1B, BOD1L2, BPIFA3, BPNT1, BTBD7P1, BTN3A2,
C10orf62, C10orf67, C16orf82, C1orf167, C20orf141, C3orf22, CABYR, CACNA1A, CAPZA3, CATSPERG, CCDC136, CCDC170, CCDC185, CCDC187, CCDC196, CCDC54, CCDC63, CEP41, CEP43, CFAP144P1, CH507-42P11.2, CHST5, CIBAR1P2, CICP27, CIMAP1D,
CNNM2, CNR2, CNTLN, COA8, COG7, COMMD4, CPEB1, CRISP2, CSF2RA, CTD-2299E8.1, CTD-2521M24.4, DNAJB8, DNAJC4, DNASE1, EFCAB12, EMX2, ERCC4, FADS3, FAM124A, FAM153A, FAM153B, FAM153CP, FAM186A, FAM187B, FBXO24,
FOXP1, FSCB, FUNDC2P2, GARIN2, GARIN3, GARIN5B, GARIN6, GBP1P1, GCM1, GDPGP1, GMFB, GOLGA6B, GOLGA6D, GOLGA6L10, GOLGA6L2, GOLGA6L22, GOLGA6L6, GPM6A, GPR35, GPR85, GTF2H5, GTF2IP20, H1-7, H4C15, HDHD3,
HEPACAM, HMGN1P14, HNRNPA1P54, HNRNPA3P13, HOMER2P1, HS3ST1, HTATSF1P1, IQCF4P, IRF2BPL, ISG20L2, ITPRIPL1, IZUMO1, KB-1980E6.2, KCNJ2, KCNJ3, KCTD19, KIF2B, KIF6, KLLN, LELP1, LIN52, LIPH, LMOD3, LPIN1, LPIN3,
LRRC69, LRTM1, LYPD4, MACC1, MARCHF10, MARCKSL1P2, MARVELD2, MARVELD3, ME2, MEIOC, MEMO1, MIX23, MIXL1, MLLT3, MMAB, MOGAT3, MORC2, MORN3, MS4A14, MTHFD2P1, MYCBPAP, MYO15A, MYO3B, NABP1, NDUFV3,
NEGR1, NEK8, NEUROD2, NIFKP4, NOG, NPFFR1, NPIPB4, NSUN4, NTNG1, ODF1, ONECUT3, OR2H1, PAQR7, PCDHA5, PCDHB1, PCSK4, PDE11A, PDGFA, PDZD7, PGBD4, PGK2, PHF7, PLD5, PLEKHA3, PPARA,
PPP1R2C, PRM1, PRM2, PRNT, PROCA1, PRR30, RAB12, RBM22P2, RGS22, RHD, RNF122, RNF148, RNF151, RNF168, RNF24, RP11-104H15.12, RP11-111M22.2, RP11-113I24.1, RP11-154D6.2, RP11-179A10.2, RP11-229P13.2, RP11-244K5.6, RP11-249L12.1, RP11-24B13.2, RP11-24M17.5,
RP11-266L9.3, RP11-290O12.1, RP11-292B8.2, RP11-346I3.2, RP11-354K4.1, RP11-358L22.2, RP11-402G3.5, RP11-457D20.2, RP11-473P24.2, RP11-484L7.1, RP11-486O13.5, RP11-503N18.5, RP11-566K19.5, RP11-578F21.4, RP11-617J18.1, RP11-628J14.1, RP11-694O4.1, RP11-820K3.2, RP11-93O17.2, RP13-93L13.2, RP3-499B10.3, RP5-860F19.8, RP5-928E24.4, RPGRIP1, RPSAP48,
RSKR, SCAND2P, SCIN, SCLY, SH3GL3, SHOX, SINHCAFP3, SLC25A45, SLC25A48, SLC2A4, SLC60A2P1, SLITRK5, SMCP, SMKR1, SOX30, SPACA4, SPAM1, SPATA17, SPATA3, SPATA31D5P, SPATA31E1, SPATA31F1, SPATA31F2P, SPATA32, SPATA4,
SPATC1, SPEM1, SPEM2, SPPL2C, SPZ1, STPG1, SULT1A1, SUZ12P1, TBATA, TCP11, TEX38, TEX44, TEX56P, TMCO5A, TMCO5B, TMEM191A, TMEM191C, TNFSF13B, TNP1, TPD52L3, TPPP2, TSLIG1, TSSK1B, TSSK2, TSSK6,
TTC17, TTC28, TTLL8, TXNDC2, UBE2U, UBL4B, UBQLN3, UBTFL9, VDAC1P8, VN1R32P, WIPF3, Z97634.3, ZBTB8A, ZC2HC1C, ZC3H18, ZC3H8, ZDHHC19, ZNF26, ZNF302, ZNF333, ZNF414, ZNF527, ZNF557, ZNF688

Gene set: VRK3 human kinase ARCHS4 coexpression
